GO term: calcium/calmodulin-dependent protein kinase activity
Species: Homo sapiens
Database: Gene Ontology annotations
Description: Calmodulin-dependent catalysis of the reactions: ATP + a protein serine = ADP + protein serine phosphate; and ATP + a protein threonine = ADP + protein threonine phosphate. This activity require the presence of calcium-bound calmodulin.
Identifier: GO:0004683
Synonyms: Ca2+/CaM-dependent kinase activity; calcium- and calmodulin-dependent protein kinase activity; calmodulin regulated protein kinase activity; calmodulin-dependent protein kinase activity
Parent terms: is a protein serine/threonine kinase activity
Child terms with annotated genes: elongation factor-2 kinase activity (1); phosphorylase kinase activity (4)
Aspect: molecular function
Evidence codes: IBA biological aspect of ancestor; IDA direct assay; IEA electronic annotation; ISS sequence or structural similarity

Genes annotated directly (12):
- CAMK1 (calcium/calmodulin dependent protein kinase I): enables, IEA; ISS; IBA
- CAMK1D (calcium/calmodulin dependent protein kinase ID): enables, IDA PMID:11050006; IEA; IBA
- CAMK2A (calcium/calmodulin dependent protein kinase II alpha): enables, IDA (part of response to type II interferon; causally upstream of cell surface receptor signaling pathway via JAK-STAT; has input STAT1) PMID:11972023; IDA PMID:35568036; IEA; IBA
- CAMK2B (calcium/calmodulin dependent protein kinase II beta): enables, IDA PMID:31930741; IEA; IBA
- CAMK2D (calcium/calmodulin dependent protein kinase II delta): enables, IDA (has input SCN5A) PMID:22514276; IDA (has input TTN) PMID:23283722; IEA; IBA
- CAMK4 (calcium/calmodulin dependent protein kinase IV): enables, IDA PMID:8107230; IEA; IBA
- CAMKK2 (calcium/calmodulin dependent protein kinase kinase 2): enables, IEA
- DAPK1 (death associated protein kinase 1): enables, IDA PMID:10629061
- ITPKA (inositol-trisphosphate 3-kinase A): enables, IEA
- MYLK2 (myosin light chain kinase 2): enables, ISS
- MYLK3 (myosin light chain kinase 3): enables, ISS; IEA
- PTK2B (protein tyrosine kinase 2 beta): enables, ISS

Genes annotated directly: enables, IBA (6):
CAMKV, MAPKAPK2, MAPKAPK3, MAPKAPK5, MKNK1, MKNK2

Genes annotated directly: enables, IEA; IBA (4):
CAMKK1, CAMK1G, PNCK, CAMK2G

Complexes and other annotated entities (1):
- DAPK1 - calmodulin complex: enables, IDA PMID:10629061

Further genes annotated to more specific terms (5):
EEF2K, PHKA1, PHKA2, PHKG1, PHKG2
